Organism: Homo sapiens
Source: Harmonizome dataset PFOCR Pathway Figure Associations 2024
Set type: pathway
Association: protein-pathway associations extracted from figures in published literature
Measurement: association by literature curation

Genes (8):
- NEDD4 (NEDD4 E3 ubiquitin protein ligase)
- FBP1 (fructose-bisphosphatase 1)
- PTEN (phosphatase and tensin homolog)
- MMP1 (matrix metallopeptidase 1)
- ANXA2 (annexin A2)
- IGF1R (insulin like growth factor 1 receptor)
- TXNIP (thioredoxin interacting protein)
- NEDD4L (NEDD4 like E3 ubiquitin protein ligase)

Set: PMC11117611__F6
NEDD4 and NEDD4L: Ubiquitin Ligases Closely Related to Digestive Diseases (Pathway Figure Optical Character Recognition, )
Study: PMC11117611
Link: https://pfocr.wikipathways.org/figures/PMC11117611__F6.html
